Organism: Homo sapiens
Source: Enrichr library Rummagene kinases
Set type: gene sets mined from supplementary tables of open-access papers
Resource: https://rummagene.com/

Genes (48):
- WDR89 (WD repeat domain 89)
- CLDN14 (claudin 14)
- GCKR (glucokinase regulator)
- HLCS (holocarboxylase synthetase)
- PPM1A (protein phosphatase, Mg2+/Mn2+ dependent 1A)
- PPP2R5E (protein phosphatase 2 regulatory subunit B'epsilon)
- LBH (LBH regulator of Wnt signaling pathway)
- SUPT7L (SPT7 like, STAGA complex subunit gamma)
- ZNF512 (zinc finger protein 512)
- PCARE (photoreceptor cilium actin regulator)
- PIGP (phosphatidylinositol glycan anchor biosynthesis class P)
- TOGARAM2 (TOG array regulator of axonemal microtubules 2)
- GPN1 (GPN-loop GTPase 1)
- XDH (xanthine dehydrogenase)
- SRD5A2 (steroid 5 alpha-reductase 2)
- SPDYA (speedy/RINGO cell cycle regulator family member A)
- CDC50B (cell division cycle 50 P4-ATPase accessory subunit B)
- SPAST (spastin)
- CAPN13 (calpain 13)
- TTC3 (tetratricopeptide repeat domain 3)
- SIX4 (SIX homeobox 4)
- SLC38A6 (solute carrier family 38 member 6)
- CLIP4 (CAP-Gly domain containing linker protein family member 4)
- CCDC121 (coiled-coil domain containing 121)
- ALK (ALK receptor tyrosine kinase)
- VPS26C (VPS26 endosomal protein sorting factor C)
- MEMO1 (mediator of cell motility 1)
- FOSL2 (FOS like 2, AP-1 transcription factor subunit)
- SLC30A6 (solute carrier family 30 member 6)
- CHAF1B (chromatin assembly factor 1 subunit B)
- HIF1A (hypoxia inducible factor 1 subunit alpha)
- EHD3 (EH domain containing 3)
- BABAM2 (BRISC and BRCA1 A complex member 2)
- WDR43 (WD repeat domain 43)
- LCLAT1 (lysocardiolipin acyltransferase 1)
- IFT172 (intraflagellar transport 172)
- DHRS7 (dehydrogenase/reductase 7)
- KRTCAP3 (keratinocyte associated protein 3)
- TRMT5 (tRNA methyltransferase 5)
- GALNT14 (polypeptide N-acetylgalactosaminyltransferase 14)
- RHOJ (ras homolog family member J)
- SIX6 (SIX homeobox 6)
- DYRK1A (dual specificity tyrosine phosphorylation regulated kinase 1A)
- SNAPC1 (small nuclear RNA activating complex polypeptide 1)
- YPEL5 (yippee like 5)
- RIPPLY3 (ripply transcriptional repressor 3)
- SATB2 (SATB homeobox 2)
- PPP1CB (protein phosphatase 1 catalytic subunit beta)

Gene list: PMC7825356-8844261.f3.docx-20-NRBP1 NRBP1
Study: PMC7825356
